Organism: Homo sapiens
Source: Probes & Drugs

Targets (5):
- F2 (coagulation factor II, thrombin): biochemical pActivity 5.91
- ADORA3 (adenosine A3 receptor): cellular pActivity 6.52
- ADORA1 (adenosine A1 receptor): cellular pActivity 5.72
- ADORA2A (adenosine A2a receptor): cellular pActivity 6.4
- F12 (coagulation factor XII): biochemical pActivity 6.27

Compound: PD217739
